Organism: Drosophila melanogaster
Source: Alliance of Genome Resources disease annotations
Evidence codes: IEA electronic annotation

Associated genes (2):
- btl (breathless): implicated via orthology, IEA based on FGFR1 (Hsa), FGFR2 (Hsa), Fgfr1 (Mmu), Fgfr2 (Mmu)
- htl (heartless): implicated via orthology, IEA based on FGFR1 (Hsa), FGFR2 (Hsa), Fgfr1 (Mmu), Fgfr2 (Mmu)

Disease: Pfeiffer syndrome
An acrocephalosyndactylia that has material basis in mutations in the FGFR1 and FGFR2 gene which results in premature fusion located in skull.
Identifier: DOID:14705
Synonyms: acrocephalosyndactylia type V; acrocephalosyndactyly, type 5; acrocephalosyndactyly, type V; ACS5; ACS V; Noack syndrome
Parent terms: is a autosomal dominant disease; is a acrocephalosyndactylia
